Organism: Rattus norvegicus
Source: Gene Ontology annotations
Aspect: biological process
Evidence codes: IBA biological aspect of ancestor; IEA electronic annotation; ISO sequence orthology

Genes annotated directly (5):
- Cldn18 (claudin 18): involved in, IEA; ISO
- Cldn19 (claudin 19): acts upstream of or within, ISO | involved in, IBA
- Crb3 (crumbs cell polarity complex component 3): involved in, IEA; ISO
- Ocln (occludin): involved in, ISO
- Plec (plectin): involved in, ISO

Genes annotated directly: acts upstream of or within, ISO (4):
- Cldn23 (claudin 23)
- Cldn9 (claudin 9)
- Ext1 (exostosin glycosyltransferase 1)
- Svep1 (sushi, von Willebrand factor type A, EGF and pentraxin domain containing 1)

Further genes annotated to more specific terms (44):
- Actg1 (actin, gamma 1)
- Actg1l1 (actin, gamma 1 like 1)
- Actn4 (actinin alpha 4)
- Afdn (afadin, adherens junction formation factor)
- Arl2 (ARF like GTPase 2)
- Cdh1 (cadherin 1)
- Cdh5 (cadherin 5)
- Cgn (cingulin)
- Cldn1 (claudin 1)
- Cldn11 (claudin 11)
- Cldn3 (claudin 3)
- Cldn5 (claudin 5)
- Cldn6 (claudin 6)
- Ctnnb1 (catenin beta 1)
- Dlg1 (discs large MAGUK scaffold protein 1)
- Dsg3 (desmoglein 3)
- Ect2 (epithelial cell transforming 2)
- Ephb2 (Eph receptor B2)
- Esam (endothelial cell adhesion molecule)
- Frmpd2 (FERM and PDZ domain containing 2)
- Grhl2 (grainyhead-like transcription factor 2)
- Ildr1 (immunoglobulin-like domain containing receptor 1)
- Itgb1 (integrin subunit beta 1)
- Lsr (lipolysis stimulated lipoprotein receptor)
- Marveld2 (MARVEL domain containing 2)
- Marveld3 (MARVEL domain containing 3)
- Micall2 (MICAL-like 2)
- Mpdz (multiple PDZ domain crumbs cell polarity complex component)
- Mpp7 (MAGUK p55 scaffold protein 7)
- Mtdh (metadherin)
- Pak2 (p21 (RAC1) activated kinase 2)
- Pard3 (par-3 family cell polarity regulator)
- Patj (PATJ, crumbs cell polarity complex component)
- Pdcd6ip (programmed cell death 6 interacting protein)
- Pecam1 (platelet and endothelial cell adhesion molecule 1)
- Pof1b (POF1B, actin binding protein)
- Rab13 (RAB13, member RAS oncogene family)
- Ramp2 (receptor activity modifying protein 2)
- Slc32a1 (solute carrier family 32 member 1)
- Slc39a9 (solute carrier family 39, member 9)
- Srf (serum response factor)
- Tbcd (tubulin folding cofactor D)
- Tjp1
- Wnt11 (Wnt family member 11)

GO term: tight junction organization
A process that is carried out at the cellular level which results in the assembly, arrangement of constituent parts, or disassembly of a tight junction. A tight junction seals cells together in an epithelium in a way that prevents even small molecules from leaking from one side of the sheet to the other.
Identifier: GO:0120193
Synonyms: occluding cell junction organization; occluding junction organization
Parent terms: is a cell-cell junction organization
Child terms with annotated genes: tight junction assembly (46)
